microRNA set: homogentisate catabolic process (GO:1902000)
Species: Homo sapiens
Database: miEAA, GO Annotations indirect mature

microRNAs (4):
- hsa-miR-93-5p
- hsa-miR-24-3p
- hsa-miR-34a-5p
- hsa-miR-375-3p
